Transcription factor: Mad (Mothers against dpp)
Species: Drosophila melanogaster
Database: TransmiR v3, literature

Activated microRNAs (1):
- dme-bantam: PMID 21238929, 21333734

Regulated microRNAs, direction not stated (1):
- dme-mir-276a: PMID 21333734
